Organism: Homo sapiens
Source: DSigDB
Evidence: text mining of abstracts

Genes named with it (6):
- DHODH (dihydroorotate dehydrogenase (quinone)): PMID 22242798, 22692683, 22692683, 22542640, 21301083, 24084894
- DPYS (dihydropyrimidinase): PMID 20647710, 21761314, 22641663, 20664931, 20567103, 22945388
- FBN1 (fibrillin 1): PMID 24370386, 21850052, 20077096, 20570026, 22727265, 21070677
- LCN1 (lipocalin 1): PMID 23817692, 23530572, 20494472, 22006578, 22912546, 23229803
- TYMS (thymidylate synthetase): PMID 22641663, 21677485, 20664931, 22945388, 23817692, 23530572
- UMPS (uridine monophosphate synthetase): PMID 24274746, 20369850, 22313749, 20148972, 20567103, 21870810

Compound: Orotic acid
